Organism: Homo sapiens
Source: CellMarker 2.0
Tissue: Lung
Condition: normal

Marker genes (1):
- VWF (von Willebrand factor): experiment (PMID 35213222)

Cell type: Venous endothelial cell, Lung
Cell Ontology: CL:0002543
Papers: Identification of kidney injury released circulating osteopontin as causal agent of respiratory failure. Science advances 2022 (PMID 35213222)
